# cAMP binding

Organism: Macaca mulatta
Source: Gene Ontology annotations
Aspect: molecular function
Evidence codes: IBA biological aspect of ancestor; IEA electronic annotation; ISS sequence or structural similarity

Binding to cAMP, the nucleotide cyclic AMP (adenosine 3',5'-cyclophosphate).

Genes annotated directly (1):
- PDE10A (phosphodiesterase 10A): enables, IEA; ISS

Genes annotated directly: enables, IEA (8):
RAPGEF4 PDE4A PDE4B PDE4D ZNF319 HCN1 CNGA1 RAPGEF2

Genes annotated directly: enables, IBA (4):
POPDC2, PRKAR1B, PRKAR2A, PRKAR2B

Genes annotated directly: enables, IBA; IEA (4):
- POPDC3 (popeye domain cAMP effector 3)
- POPDC1 (popeye domain cAMP effector 1)
- CNBD2 (cyclic nucleotide binding domain containing 2)
- PRKAR1A (protein kinase cAMP-dependent type I regulatory subunit alpha)

Identifier: GO:0030552
Synonyms: 3',5' cAMP binding; 3',5'-cAMP binding; adenosine 3',5'-cyclophosphate binding; cyclic AMP binding
Parent terms: is a cyclic nucleotide binding; is a adenyl ribonucleotide binding; is a anion binding
